Organism: Homo sapiens
Source: Harmonizome dataset DGIdb Drug Targets 2026
Set type: drug
Association: protein-drug associations by data aggregation and curation
Measurement: association by data aggregation

Genes (20):
- TNFRSF8 (TNF receptor superfamily member 8)
- BCL6 (BCL6 transcription repressor)
- ALK (ALK receptor tyrosine kinase)
- MYC (MYC proto-oncogene, bHLH transcription factor)
- BCL2 (BCL2 apoptosis regulator)
- TUBB4A (tubulin beta 4A class IVa)
- TUBA3E (tubulin alpha 3e)
- TUBB2B (tubulin beta 2B class IIb)
- TUBA1C (tubulin alpha 1c)
- TUBB3 (tubulin beta 3 class III)
- TUBB6 (tubulin beta 6 class V)
- TUBB8 (tubulin beta 8 class VIII)
- TUBA1B (tubulin alpha 1b)
- TUBA4A (tubulin alpha 4a)
- TUBA3C (tubulin alpha 3c)
- TUBA1A (tubulin alpha 1a)
- TUBB4B (tubulin beta 4B class IVb)
- TUBB2A (tubulin beta 2A class IIa)
- TUBB1 (tubulin beta 1 class VI)
- TUBB (tubulin beta class I)

Gene set: BRENTUXIMAB VEDOTIN
Link: https://dgidb.org/results?searchType=drug&searchTerms=BRENTUXIMAB VEDOTIN
